MTERF2 (Homo sapiens): relations recorded in curated interaction databases

MTERF2 interacts with APOD (IntAct/BioGRID) [PMID 32296183]; CTNNB1 (BioGRID) [PMID 33961781]; DCX (IntAct/BioGRID) [PMID 28514442, 33961781]; HDGFL3 (IntAct/BioGRID) [PMID 26186194, 28514442]; MRPL12 (IntAct/BioGRID) [PMID 28514442, 33961781]; PPM1A (IntAct/BioGRID) [PMID 28514442, 33961781]; SACM1L (IntAct/BioGRID) [PMID 32296183]; STX6 (IntAct/BioGRID) [PMID 32296183].